GO term: mannose isomerase activity
Species: Escherichia coli K-12
Database: Gene Ontology annotations
Description: Catalysis of the reaction: D-mannose = D-fructose.
Identifier: GO:0050089
Parent terms: is a intramolecular oxidoreductase activity, interconverting aldoses and ketoses
Aspect: molecular function
Evidence codes: IDA direct assay

Genes annotated directly (1):
- yihS (sulfoquinovose isomerase): enables, IDA PMID:18328504
